# superior vena cava morphogenesis

Organism: Mus musculus
Source: Gene Ontology annotations
Aspect: biological process
Evidence codes: IMP mutant phenotype

The process in which the anatomical structure of superior vena cava generated and organized. The superior vena cava is a blood vessel that transports blood from the upper body to the heart.

Genes annotated directly (1):
- Pitx2 (paired-like homeodomain transcription factor 2): acts upstream of or within, IMP PMID:11493526

Identifier: GO:0060578
Parent terms: is a venous blood vessel morphogenesis
